# UDP-glucosyltransferase activity

Organism: Homo sapiens
Source: Gene Ontology annotations
Aspect: molecular function
Evidence codes: IBA biological aspect of ancestor; IDA direct assay; IEA electronic annotation; IMP mutant phenotype

Catalysis of the transfer of a glucosyl group from UDP-glucose to an acceptor molecule.

Genes annotated directly (3):
- POGLUT1 (protein O-glucosyltransferase 1): enables, IDA PMID:21081508; IMP PMID:27807076; IDA PMID:30127001; IBA; 1 more
- POGLUT2 (protein O-glucosyltransferase 2): enables, IDA PMID:30127001
- POGLUT3 (protein O-glucosyltransferase 3): enables, IDA PMID:30127001

Further genes annotated to more specific terms (13):
GYG1, UGT2B7, UGGT1, UGCG, UGGT2, ALG5, EPM2A, UGT3A2, GYG2, B3GLCT, UGT3A1, GYS2, GYS1

Identifier: GO:0035251
Parent terms: is a UDP-glycosyltransferase activity; is a glucosyltransferase activity
Child terms with annotated genes: UDP-glucose:glycoprotein glucosyltransferase activity (2); alpha-1,4-glucan glucosyltransferase (UDP-glucose donor) activity (3); dolichyl-phosphate beta-glucosyltransferase activity (1); ceramide glucosyltransferase activity (1); glycogenin glucosyltransferase activity (2); sterol 3-beta-glucosyltransferase activity (1); flavanone 7-O-beta-glucosyltransferase activity (1); isoflavone 7-O-glucosyltransferase activity (2); EGF-domain serine glucosyltransferase activity (3); O-fucosylpeptide 3-beta-glucosyltransferase activity (1)
